Organism: Homo sapiens
Source: miEAA, miRTarBase mature

microRNAs (2):
hsa-miR-132-3p hsa-miR-26b-5p

microRNA set: CA1
